Organism: Homo sapiens
Source: miEAA, miRWalk GO mature

microRNAs (24):
- hsa-miR-766-3p
- hsa-miR-765
- hsa-miR-15b-5p
- hsa-miR-34c-5p
- hsa-miR-29a-3p
- hsa-miR-34a-5p
- hsa-miR-34b-5p
- hsa-miR-16-5p
- hsa-miR-320a-3p
- hsa-miR-26b-5p
- hsa-miR-17-5p
- hsa-miR-29c-3p
- hsa-miR-18a-3p
- hsa-miR-335-5p
- hsa-miR-24-3p
- hsa-miR-1229-3p
- hsa-miR-449a
- hsa-miR-324-3p
- hsa-miR-197-3p
- hsa-miR-339-5p
- hsa-miR-7-5p
- hsa-miR-331-3p
- hsa-miR-155-5p
- hsa-miR-629-5p

microRNA set: GO0016290 palmitoyl coa hydrolase activity
